Organism: Homo sapiens
Source: Enrichr library Virus-Host PPI P-HIPSTer 2020
Set type: human proteins that interact, or are predicted to interact, with a virus or viral protein
Resource: http://phipster.org/

Genes (20):
STAT3 RBL1 EGFR SQSTM1 FN1 RB1 SUMO2 ELAVL1 VARS1 UBC SRC ITGA4 RAD23B GRB2 TARS1 UBD STAT1 EZR SUMO1 RBL2

Gene set: Human papillomavirus 132 E7 (gene: E7)
